# ID4 (inhibitor of DNA binding 4)

Organism: Homo sapiens
Source: ChIP-Atlas target genes
Method: ChIP-seq peaks within 1 kb of the transcription start site, averaged over public experiments; at most 1,000 genes are listed

Genes ranked by mean peak score (8):
- RGPD2 (RANBP2 like and GRIP domain containing 2)
- RGPD1 (RANBP2 like and GRIP domain containing 1)
- TP53 (tumor protein p53)
- NKX3-1 (NK3 homeobox 1)
- ABCC3 (ATP binding cassette subfamily C member 3)
- PTEN (phosphatase and tensin homolog)
- NOTCH1 (notch receptor 1)
- MMP2 (matrix metallopeptidase 2)
